# positive regulation of opsonization

Organism: Homo sapiens
Source: Harmonizome dataset GO Biological Process Annotations 2025
Set type: biological process
Association: gene-biological process associations from curated gene annotations
Measurement: association by literature curation

Genes (9):
- MYO18A (myosin XVIIIA)
- FCN2 (ficolin 2)
- COLEC11 (collectin subfamily member 11)
- FCN1 (ficolin 1)
- MBL2 (mannose binding lectin 2)
- PLA2G5 (phospholipase A2 group V)
- CFP (complement factor properdin)
- COLEC10 (collectin subfamily member 10)
- FCN3 (ficolin 3)

Link: http://amigo.geneontology.org/amigo/term/GO:1903028
